Peptic Ulcer Hemorrhage
Homo sapiens, Rat Genome Database disease ontology annotations

Bleeding from a PEPTIC ULCER that can be located in any segment of the GASTROINTESTINAL TRACT.

Identifier: DOID:9004306
Synonyms: Peptic Ulcer Hemorrhages
Parent terms: is a Gastrointestinal Hemorrhage
Evidence codes: EXP inferred from experiment

Genes annotated directly (2):
- AGT (angiotensinogen): EXP from CTD PMID:20824505
- CYP2C9 (cytochrome P450 family 2 subfamily C member 9): EXP from CTD PMID:17681167
